lin-35 (Retinoblastoma-like protein homolog lin-35) (part 2 of 3)
Caenorhabditis elegans, GTRD 18.06

Method: at least one ChIP-seq meta-cluster of the factor in the promoter, -1000 to +100 bp from the transcription start site

Bound genes, continued:
F19B10.13, F19B2.12, F19B2.5, F19B6.1, F19C6.11, F19C6.12, F19F10.11, F19G12.10, F19G12.9, F19H6.t1, F19H8.6, F19H8.t1, F20D1.13, F20D1.15, F20D1.3, F20D12.10, F20D12.12, F20G2.7, F20H11.4, F21A3.10, F21A3.t2, F21C10.10, F21C10.3, F21C3.t1, F21D5.3,
F21D5.4, F21D5.7, F21F12.2, F21F3.6, F21F3.7, F21F8.6, F21G4.1, F22A3.11, F22A3.13, F22A3.17, F22B3.12, F22B3.15, F22B3.16, F22B5.6, F22B7.15, F22B7.16, F22B7.t1, F22B7.t3, F22B7.t5, F22D3.4, F22D3.7, F22D6.14, F22D6.8, F22D6.9, F22E12.10,
F22E12.9, F22E5.13, F22E5.17, F22E5.21, F22E5.6, F22E5.9, F22F1.10, F22F1.5, F22F1.9, F22F1.t1, F22F1.t2, F22F1.t3, F22F1.t4, F22F1.t5, F22F1.t6, F22F7.2, F22F7.7, F22F7.8, F22G12.4, F22G12.t1, F22H10.2, F22H10.3, F23A7.t1, F23F1.5, F23H11.2,
F23H11.4, F23H11.5, F25B4.4, F25B4.7, F25B5.3, F25B5.6, F25D1.11, F25D1.7, F25D7.11, F25D7.8, F25D7.9, F25E5.1, F25E5.8, F25F2.1, F25F6.2, F25F6.3, F25F6.4, F25F6.t1, F25F6.t2, F25G6.9, F25H2.15, F25H2.4, F25H5.9, F25H8.2, F25H9.2,
F25H9.7, F26A1.1, F26A3.4, F26D11.12, F26D11.13, F26D11.16, F26E4.14, F26E4.16, F26E4.17, F26E4.3, F26E4.4, F26E4.7, F26F12.11, F26F12.15, F26F12.3, F26F2.7, F26F4.14, F26F4.8, F26F4.9, F26G1.1, F26H11.4, F27C1.17, F27C1.2, F27D4.4, F27D4.7,
F27D9.9, F27E5.9, F28C1.1, F28C1.10, F28C1.11, F28C1.12, F28C10.3, F28C6.11, F28D1.13, F28F5.t1, F28F8.11, F28F8.12, F28F8.9, F28F8.t2, F28F8.t3, F28F8.t4, F28H6.4, F28H6.7, F28H6.8, F28H6.9, F28H6.t1, F28H6.t2, F28H6.t3, F28H6.t5, F28H6.t6,
F29A7.3, F29A7.4, F29A7.6, F29B9.11, F29C4.12, F29C4.9, F29C4.t1, F29D10.6, F29D10.7, F29F11.12, F29F11.13, F29F11.15, F29F11.17, F29F11.21, F29F11.7, F29F11.9, F29G9.10, F29G9.11, F30A10.16, F30A10.9, F30F8.1, F30F8.10, F30H5.4, F31A3.3, F31A3.7,
F31B12.3, F31B12.6, F31B12.t1, F31D4.2, F31E3.10, F31E8.10, F31E8.12, F31E8.13, F31E8.15, F31E8.16, F31E8.20, F31E8.21, F31E8.8, F31F6.1, F31F7.1, F31F7.5, F31F7.6, F32A11.1, F32A5.8, F32A6.12, F32A6.t1, F32B4.t1, F32B5.7, F32B5.9, F32B6.14,
F32D1.3, F32D8.12, F32D8.13, F32D8.14, F32D8.5, F32E10.10, F32H2.10, F33A8.11, F33C8.7, F33C8.8, F33C8.9, F33D11.14, F33D11.15, F33D11.t1, F33D11.t2, F33G12.7, F33G12.9, F33G12.t1, F33H12.7, F33H2.2, F33H2.3, F34D10.3, F34H10.6, F34H10.7, F34H10.8,
F34H10.t1, F35A5.10, F35A5.8, F35A5.t1, F35C11.4, F35C11.6, F35C5.1, F35D11.4, F35D2.16, F35E12.9, F35F10.1, F35F11.4, F35G12.7, F35G2.3, F35H8.10, F35H8.2, F35H8.t1, F36A2.7, F36A2.9, F36D3.1, F36D4.10, F36D4.11, F36D4.4, F36D4.5, F36D4.t2,
F36G9.13, F36H1.13, F36H1.17, F36H12.14, F36H12.66, F37A4.1, F37A4.2, F37A8.1, F37A8.7, F37B4.10, F37C4.4, F37C4.5, F37C4.6, F37C4.8, F37F2.2, F37F2.4, F38A1.8, F38A5.2, F38A6.7, F38B7.13, F38B7.15, F38B7.16, F38B7.3, F38E1.6, F38E11.10,
F38E11.14, F38E11.25, F38E11.9, F38E9.8, F38G1.t2, F38H4.16, F39B1.4, F39B1.5, F39B1.t1, F39B1.t2, F39B2.14, F39B2.3, F39C12.1, F39D8.3, F39G3.3, F39H11.1, F39H2.3, F40A3.2, F40A3.6, F40B5.2, F40D4.17, F40E3.5, F40E3.8, F40E3.9, F40F11.3,
F40F11.5, F40F12.9, F40F4.7, F40F8.11, F40F9.14, F40F9.15, F40H6.2, F41A4.3, F41A4.t1, F41B5.1, F41C3.8, F41D9.15, F41D9.t1, F41D9.t2, F41D9.t3, F41H10.3, F41H10.36, F41H10.4, F42A10.12, F42A10.5, F42A10.7, F42A10.t1, F42A10.t2, F42A6.6, F42A9.11,
F42A9.17, F42A9.18, F42A9.8, F42C5.14, F42C5.16, F42C5.4, F42D1.11, F42D1.5, F42D1.7, F42D1.t1, F42F12.14, F42F12.t1, F42G2.10, F42G2.2, F42G2.9, F42G2.t1, F42G4.5, F42G8.16, F42H10.2, F43A11.8, F43C11.14, F43C11.6, F43C11.7, F43C9.t1, F43D2.7,
F43E12.1, F43E12.6, F43E12.t1, F43E2.1, F43G6.16, F43G6.3, F43G6.8, F43H9.3, F44A2.10, F44A2.t1, F44B9.11, F44B9.8, F44E2.3, F44E2.4, F44E2.7, F44E2.8, F44E2.9, F44E5.10, F44E5.13, F44E5.14, F44E5.4, F44E5.5, F44E5.6, F44E5.7, F44E7.13,
F44E7.14, F44E7.15, F44E7.17, F44E7.4, F44E7.5, F44E7.9, F44E8.43, F44E8.44, F44G4.3, F45B8.9, F45E12.5, F45E4.15, F45E4.6, F45F2.10, F45G2.12, F45G2.t1, F46A9.10, F46B6.15, F46C5.6, F46C5.9, F46E10.14, F46E10.15, F46F11.7, F46F2.12, F46F3.10,
F46F3.6, F46G11.11, F46G11.19, F46G11.t1, F46G11.t2, F46H5.2, F46H5.4, F46H6.11, F46H6.12, F46H6.7, F47B10.11, F47B10.12, F47B7.10, F47B7.11, F47B7.12, F47B7.2, F47B8.3, F47B8.8, F47D12.9, F47D2.12, F47E1.13, F47E1.t1, F47F6.13, F47F6.15, F47G3.4,
F47G4.11, F47G4.13, F47G4.9, F47G6.t1, F47H4.2, F48A11.4, F48B9.8, F48C1.3, F48C1.6, F48C11.5, F48C11.6, F48C5.7, F48C5.8, F48E3.11, F48E8.8, F48F7.5, F48F7.6, F48G7.10, F48G7.4, F49B2.8, F49C12.12, F49C12.7, F49C12.9, F49C5.14, F49C5.15,
F49C5.t2, F49C5.t3, F49C5.t4, F49D11.12, F49D11.13, F49D11.t1, F49D11.t2, F49E2.5, F49H12.11, F49H6.5, F49H6.8, F52B10.19, F52B10.3, F52B5.9, F52C12.2, F52C6.12, F52C6.13, F52C9.10, F52C9.3, F52C9.t1, F52D10.12, F52D10.7, F52D10.9, F52D2.12, F52E10.10,
F52E10.12, F52E10.7, F52E10.8, F52E10.t3, F52E10.t4, F52E10.t5, F52H2.10, F52H2.14, F52H2.3, F52H2.5, F52H2.t1, F52H2.t2, F53A2.9, F53A3.7, F53B2.8, F53B3.10, F53B3.11, F53B3.8, F53C11.5, F53C3.1, F53C3.6, F53E10.1, F53E10.6, F53F10.7, F53F4.12,
F53F8.10, F53F8.5, F53F8.t1, F53G12.12, F53G12.16, F53H1.3, F53H1.4, F53H2.3, F53H4.4, F53H4.6, F54A3.10, F54A3.6, F54B11.5, F54C4.4, F54C9.12, F54C9.14, F54C9.16, F54C9.17, F54C9.9, F54D10.5, F54D11.4, F54D5.22, F54D5.5, F54D5.7, F54D5.9,
F54D8.6, F54D8.7, F54D8.8, F54E12.2, F54E2.1, F54E4.10, F54E4.11, F54E4.14, F54E4.17, F54E4.3, F54E4.5, F54E7.10, F54E7.11, F54F11.6, F54F12.5, F54F2.13, F54G2.1, F54G2.2, F54H12.9, F54H5.10, F54H5.12, F54H5.14, F55A11.1, F55A11.10, F55A11.11,
F55A11.13, F55A11.4, F55A12.11, F55A12.13, F55A12.15, F55A12.16, F55A12.5, F55A3.7, F55C10.8, F55C12.13, F55C9.15, F55D12.1, F55F10.1, F55F3.6, F55F3.8, F55F3.t1, F55F3.t2, F55F8.3, F55G1.7, F55G7.1, F55G7.6, F55G7.t2, F55H12.7, F56A12.8, F56A8.10,
F56A8.3, F56A8.9, F56B3.11, F56B3.3, F56C11.3, F56C3.t1, F56C9.10, F56D12.10, F56D12.11, F56D2.2, F56D5.4, F56F10.10, F56F3.10, F56F3.11, F56F3.t1, F56G4.6, F56H9.2, F57A10.2, F57A8.1, F57A8.9, F57B10.17, F57B9.1, F57C2.5, F57C9.4, F57F5.7,
F57F5.t1, F57G12.1, F57G8.13, F57G8.t3, F57H12.10, F58A3.6, F58A4.2, F58A4.6, F58A6.1, F58A6.12, F58B3.6, F58D5.5, F58D5.t1, F58E6.17, F58F12.1, F58G1.11, F58G1.2, F58G1.9, F58H1.3, F58H1.6, F59A2.5, F59A2.7, F59A3.14, F59A3.7, F59A6.11,
F59A7.8, F59B1.8, F59B10.4, F59B10.6, F59B10.7, F59C12.10, F59C12.11, F59C12.7, F59C12.9, F59C12.t2, F59C12.t3, F59C6.15, F59C6.16, F59C6.18, F59C6.19, F59E12.14, F59F5.9, fahd-1, famh-136, fan-1, far-7, farl-11, fars-1, fars-3, fat-3,
fau-1, fbl-1, fbp-1, fbxa-10, fbxa-11, fbxa-111, fbxa-124, fbxa-128, fbxa-13, fbxa-134, fbxa-137, fbxa-138, fbxa-145, fbxa-153, fbxa-158, fbxa-176, fbxa-180, fbxa-184, fbxa-200, fbxa-219, fbxa-26, fbxa-3, fbxa-31, fbxa-33, fbxa-34,
fbxa-37, fbxa-39, fbxa-4, fbxa-48, fbxa-55, fbxa-59, fbxa-60, fbxa-63, fbxa-64, fbxa-66, fbxa-67, fbxa-74, fbxa-76, fbxa-77, fbxa-85, fbxa-9, fbxa-90, fbxa-99, fbxb-58, fbxb-72, fbxb-85, fbxb-88, fbxc-14, fbxc-19, fbxc-23,
fbxc-29, fbxc-33, fbxc-36, fbxc-41, fbxc-44, fbxc-54, fbxl-2, fcd-2, fce-2, fcho-1, fdx-2, fem-1, fem-2, fem-3, fib-1, fic-1, figl-1, fil-1, fip-1, fipp-1, fipr-17, fipr-22, fkb-1, fkb-2, fkb-6,
fkb-7, fkh-7, flap-1, flcn-1, fld-1, fli-1, flp-23, flwr-1, fmo-2, fmo-5, fncm-1, fnta-1, fntb-1, fog-1, frg-1, frl-1, frm-1, frm-10, frpr-14, ftt-2, fubl-1, fubl-2, fubl-3, fum-1, fust-1,
fut-2, fzo-1, fzy-1, gad-1, gap-3, garr-1, gars-1, gas-1, gasr-8, gba-1, gbas-1, gcc-1, gck-1, gck-2, gcl-1, gclm-1, gcn-1, gcn-2, gcna-1, gcsh-2, gcy-11, gcy-28, gcy-33, gcy-35, gda-1,
gdh-1, gei-14, gei-4, gei-6, gei-8, gen-1, ger-1, gex-2, gex-3, gex-4, gfat-1, gfi-3, gfl-1, gfm-1, gfrl-1, ggtb-1, gid-1, gid-7, gid-8, git-1, gkow-1, glam-1, glb-14, glb-18, gld-2,
gld-3, gldc-1, gldi-1, gldi-11, gldi-2, gldi-4, gldi-7, gldi-8, gldr-2, glel-1, glh-2, glit-1, gln-3, gln-5, glo-4, glp-4, glr-6, glrx-10, gly-12, gly-13, gly-5, gly-7, gly-8, gly-9, gmeb-1,
gmn-1, gmpr-1, gmps-1, gna-1, gob-1, golg-2, golg-4, gon-14, gon-4, gop-1, got-1.2, gpa-17, gpa-7, gpa-9, gpap-1, gpb-2, gpc-2, gpd-1, gpd-2, gphr-1, gpi-1, gpr-1, gpr-158, gpr-2, gpx-5,
gpx-6, gras-1, grk-1, grk-2, grl-11, grld-1, grp-1, grsp-1, grsp-2, grsp-3, grwd-1, gsa-1, gskl-1, gsox-1, gsp-2, gsr-1, gss-1, gst-1, gst-13, gst-19, gst-20, gst-22, gst-24, gst-27, gst-28,
gst-30, gst-33, gst-38, gst-42, gst-43, gst-44, gst-5, gst-7, gst-9, gstk-1, gsy-1, gta-1, gtbp-1, gtf-2E2, gtsf-1, gut-2, gyf-1, gyg-2, H01A20.2, H01A20.3, H01A20.4, H01A20.5, H06A10.3, H06A10.t1, H06I04.11,
H06I04.13, H06I04.3, H06I04.8, H06I04.9, H08J11.11, H08J11.13, H08J11.t3, H08J11.t4, H08J11.t5, H09I01.2, H10E21.1, H10E21.4, H12I13.5, H13N06.10, H13N06.9, H14A12.3, H14A12.8, H14E04.2, H18N23.2, H20J04.6, H28G03.2, H28G03.8, H28G03.9, H35B03.2, H35N09.2,
H35N09.3, H35N09.t1, H35N09.t2, H36N01.1, H36N01.4, H37A05.6, H38K22.8, H40L08.1, H40L08.2, H40L08.6, H41C03.3, hacd-1, hach-1, haf-2, haf-3, haf-6, haf-7, haps-1, hars-1, hasp-1, hat-1, hcf-1, hcp-1, hcp-2, hcp-3,
hcp-4, hcp-6, hda-1, hda-11, hda-6, hecd-1, hel-1, hex-3, hgap-1, hgap-2, hgo-1, hgrs-1, hil-1, hil-2, hil-3, hil-4, hil-7, him-1, him-10, him-17, him-19, him-6, hinf-1, hint-3, hip-1,
hira-1, his-24, his-3, his-35, his-37, his-4, his-41, his-42, his-5, his-58, his-59, his-6, his-60, his-61, his-62, his-67, his-68, his-71, his-72, hlh-11, hlh-30, hmg-1.1, hmg-1.2, hmg-11, hmg-12,
hmg-20, hmg-4, hmg-6, hmgr-1, hmgs-1, hmit-1.1, hmp-1, hop-1, hphd-1, hpk-1, hpo-10, hpo-11, hpo-12, hpo-18, hpo-2, hpo-29, hpo-32, hpo-34, hpo-35, hpo-8, hpo-9, hpr-17, hpr-9, hrde-4, hrg-1,
hrg-10, hrpa-1, hrpf-1, hrpf-2, hrpk-1, hrpl-1, hrpr-1, hrpu-1, hrpu-2, hsb-1, hsd-2, hsp-1, hsp-110, hsp-16.2, hsp-16.21, hsp-16.41, hsp-3, hsp-4, hsp-6, hsp-60, hsp-90, hsr-9, hst-1, hst-2, hst-6,
htz-1, hum-2, hus-1, hut-1, hxk-2, hxk-3, hyl-1, hyl-2, hyls-1, iars-1, icd-1, icd-2, icln-1, icp-1, ida-1, idh-1, idh-2, idha-1, idhb-1, idhg-1, idhg-2, idpp-5, ifbp-1, ifc-2, ifd-1,
ife-2, ife-3, ife-4, ife-5, ifet-1, iff-1, iff-2, iffb-1, ifg-1, ift-139, ift-43, ift-81, ify-1, igdb-2, ikke-1, ile-1, ile-2, ilkp-1, ima-1, ima-2, ima-3, imb-1, imb-2, imb-3, immp-1,
immt-1, imp-2, imp-3, impt-1, inf-1, ing-3, ins-12, ins-35, ins-39, intk-1, ints-1, ints-11, ints-2, ints-3, ints-4, ints-5, ints-6, ints-8, ints-9, inx-12, inx-13, inx-22, ipla-2, ipla-6, ipla-7,
ippk-1, ire-1, iscu-1, islo-1, isp-1, istr-1, isw-1, isy-1, itsn-1, ivd-1, ivns-1, ivph-3, JC8.17, JC8.7, jhdm-1, jkk-1, jmjc-1, jmjd-1.2, jmjd-4, jph-1, jtr-1, jun-1, K01A11.8, K01A12.9, K01A12.t2,
K01A12.t4, K01A12.t5, K01A2.10, K01A2.12, K01D12.18, K01G5.10, K01G5.11, K02A11.11, K02A11.12, K02A11.7, K02A11.9, K02A4.11, K02A4.3, K02A4.4, K02A4.9, K02A4.t1, K02A6.3, K02B12.11, K02B12.t1, K02B9.6, K02B9.9, K02C4.2, K02C4.7, K02C4.8, K02D10.1,
K02D10.3, K02D10.4, K02D10.8, K02D7.8, K02D7.t1, K02E2.11, K02E2.12, K02E2.6, K02E7.6, K02F2.11, K02F2.5, K02F2.8, K02F3.2, K02G10.14, K02G10.9, K03B8.18, K03B8.t1, K03C7.11, K03C7.14, K03H1.7, K04A8.16, K04A8.t2, K04A8.t3, K04B12.2, K04B12.8,
K04C1.2, K04C2.10, K04C2.11, K04C2.2, K04C2.8, K04C2.9, K04C2.t1, K04C2.t2, K04C2.t3, K04D7.17, K04F10.1, K04F10.3, K04F10.7, K04G2.14, K04G2.15, K04G2.7, K04G7.1, K04H4.12, K05C4.2, K05C4.4, K05C4.7, K05C4.8, K05C4.9, K05F1.6, K05F6.10,
K05G3.6, K05G3.t1, K06A4.13, K06A4.t1, K06A5.3, K06G5.6, K06G5.8, K06H7.2, K06H7.7, K07A1.10, K07A1.13, K07A1.15, K07A1.19, K07A1.t1, K07A9.5, K07A9.6, K07B1.7, K07C10.5, K07C10.6, K07C10.t1, K07C11.11, K07C5.11, K07C5.13, K07C5.2, K07C5.3,
K07D4.1, K07D4.2, K07E3.1, K07E3.4, K07E8.13, K07E8.7, K07H8.14, K08B12.6, K08B5.4, K08B5.5, K08B5.t1, K08B5.t2, K08D10.13, K08D12.3, K08E5.7, K08E7.11, K08E7.t1, K08F11.6, K08F11.7, K08F4.14, K08F4.3, K08F9.1, K08F9.3, K08F9.4, K08H10.14,
K09A11.t1, K09A9.9, K09C4.1, K09C8.11, K09C8.t1, K09D9.1, K09D9.12, K09E2.3, K09E9.3, K09E9.5, K09G1.1, K09H11.16, K09H11.9, K09H9.5, K09H9.8, K10B2.4, K10B3.5, K10C3.10, K10C8.5, K10C8.t1, K10D2.5, K10H10.11, K11C4.6, K11D12.13, K11D2.4,
K11D9.7, K11E4.10, K11E4.7, K11E4.9, K11E4.t1, K11E4.t6, K11G12.6, K11H12.1, K11H12.12, K11H12.13, K11H12.3, K11H12.8, K11H12.t1, K11H3.11, K11H3.13, K11H3.3, K11H3.9, K11H3.t2, K12C11.3, K12D12.5, K12H4.11, K12H4.5, K12H4.7, kap-1, kars-1,
kat-1, kbp-1, kbp-3, kbp-4, kbp-5, kbrl-1, kcc-2, kcmf-1, kel-1, kel-3, kgb-1, kin-1, kin-10, kin-14, kin-20, kin-29, kin-3, kin-35, kin-4, klc-1, kle-2, klf-3, klp-10, klp-11, klp-13,
klp-15, klp-16, klp-17, klp-18, klp-19, klp-7, knl-1, knl-2, knl-3, kola-2, kola-4, krr-1, ksr-2, kup-1, kvs-3, kxd-1, lact-9, larp-1, larp-5, lbp-4, lbp-9, lcmt-1, ldh-1, ldp-1, lea-1,
lec-1, lec-12, lec-4, lec-9, lelo-1, lelo-4, lem-2, lem-3, lem-4, lep-2, let-23, let-391, let-418, let-49, let-504, let-526, let-607, let-630, let-70, let-711, let-716, let-721, let-754, let-805, let-858,
let-92, let-99, lev-11, lev-9, lex-1, lfi-1, lfor-1, lgc-25, lgc-52, lgg-1, lgg-2, lgg-3, lgl-1, lgmn-1, lhgd-1, lhpp-1, lias-1, lid-1, lido-13, lido-7, lig-1, lig-4, lim-8, lim-9, lin-12,
lin-13, lin-14, lin-15B, lin-23, lin-25, lin-28, lin-29, lin-35, lin-36, lin-38, lin-40, lin-42, lin-45, lin-46, lin-49, lin-5, lin-52, lin-53, lin-54, lin-59, lin-61, lin-66, lin-7, lin-9, linc-100,
linc-103, linc-105, linc-107, linc-108, linc-109, linc-118, linc-126, linc-131, linc-143, linc-153, linc-167, linc-18, linc-2, linc-22, linc-25, linc-27, linc-33, linc-35, linc-43, linc-44, linc-50, linc-54, linc-58, linc-60, linc-69,
linc-73, linc-76, linc-78, linc-8, linc-81, linc-82, linc-84, linc-91, linc-92, linc-97, lip-1, lipl-5, lipt-1, lir-2, lir-3, lis-1, lit-1, LLC1.120, lmd-2, lmd-3, lmn-1, lmp-1, lmtr-3, lnp-1, lntl-1,
lonp-1, lotr-1, lpd-2, lpd-3, lpd-6, lpd-7, lpd-9, lrk-1, lro-1, lron-10, lrpr-1, lsd-1, lsl-1, lsm-1, lsm-4, lsm-5, lsm-6, lsm-7, lsm-8, lst-4, lst-5, lst-6, lsy-12, lsy-13, lsy-2,
lsy-22, ltah-1.1, ltd-1, luc-7L3, lurp-1, lys-4, lys-7, lys-8, M01E10.5, M01E10.t1, M01E5.3, M01E5.4, M01E5.t1, M01F1.4, M01F1.8, M01G12.8, M01G12.9, M01G5.1, M01H9.3, M01H9.4, M01H9.6, M01H9.9, M02B7.2, M02D8.3, M02E1.1,
M02F4.t1, M02F4.t2, M03C11.3, M03D4.78, M04B2.11, M04B2.12, M04B2.4, M04F3.2, M04F3.4, M04F3.5, M05B5.7, M05B5.9, M106.3, M106.6, M106.8, M110.3, M117.11, M117.12, M117.3, M142.5, M163.11, M163.12, M163.13, M163.14, M163.15,
M163.19, M163.20, M163.t2, M18.6, M28.13, M28.8, M57.1, M57.t1, M60.4, M7.15, M70.5, M79.15, M88.10, maa-1, mab-20, maco-1, madd-3, madf-10, madf-11, madf-2, madf-6, madf-8, madf-9, maea-1, mafr-1,
mag-1, mage-1, magu-1, mai-2, mak-2, malt-1, mam-2, manf-1, mans-3, maoc-1, maph-1.1, maph-1.2, maph-1.3, marb-1, mars-1, mask-1, mat-1, math-27, math-33, mau-2, max-2, mbd-2, mbf-1, mbk-1, mbk-2,
mboa-2, mboa-7, mbtr-1, mca-3, mccc-1, mcd-1, mce-1, mcm-10, mcm-2, mcm-3, mcm-3AP, mcm-4, mcm-5, mcm-6, mcm-7, mcp-1, mcrs-1, mct-6, mcu-1, mdf-1, mdf-2, mdh-1, mdh-2, mdl-1, mdt-1.2,
mdt-18, mdt-19, mdt-22, mdt-26, mdt-6, mdt-8, mdt-9, mec-10, mec-12, mec-6, mecr-1, mef-2, meg-3, mei-1, mei-2, meic-1, mekk-3, mel-26, mel-28, mel-32, mel-46, melo-1, melo-2, memb-1, memb-2,
men-1, mep-1, mes-2, mes-3, mes-4, mes-6, mesp-1, met-1, metl-1, metl-17, metl-2, metl-6, metl-9, metr-1, mett-10, mev-1, mex-1, mex-5, mfap-1, mff-2, mfsd-13.1, mfsd-8.1, mfsd-8.3, mgrn-1, mib-1,
mics-1, micu-1, micu-3, mif-1, mif-2, mif-3, mif-4, mig-22, mig-38, mig-5, miga-1, mir-1831, mir-1832.2, mir-2, mir-2207, mir-2213, mir-2214, mir-2216, mir-2218.1, mir-2218.2, mir-228, mir-229, mir-241, mir-250, mir-253,
mir-35, mir-354, mir-36, mir-37, mir-38, mir-39, mir-40, mir-41, mir-42, mir-43, mir-44, mir-4920, mir-4929, mir-4932, mir-4934, mir-4936, mir-51, mir-52, mir-53, mir-54, mir-55, mir-5549, mir-5551, mir-5595, mir-56,
mir-58.1, mir-60, mir-61, mir-64, mir-65, mir-66, mir-72, mir-75, mir-80, mir-800, mir-8186.2, mir-8201, mir-8209, mir-83, mir-87, mir-90, miro-1, mis-12, misc-1, mix-1, miz-1, mlc-3, mlc-5, mlcd-1, mlh-1,
mlk-1, mma-1, mmad-1, mmcm-1, mnat-1, mnk-1, moa-2, moag-4, mob-2, mob-3, mob-4, moe-3, mog-3, mog-4, mog-7, mogs-1, mom-1, mpc-1, mpc-2, mpdu-1, mpk-2, mppb-1, mpst-1, mpst-3, mpz-3,
mpz-5, mrck-1, mre-11, mrg-1, mrp-2, mrp-3, mrp-5, mrpl-1, mrpl-11, mrpl-12, mrpl-13, mrpl-15, mrpl-16, mrpl-17, mrpl-18, mrpl-19, mrpl-2, mrpl-20, mrpl-23, mrpl-28, mrpl-34, mrpl-35, mrpl-36, mrpl-37, mrpl-38,
mrpl-39, mrpl-40, mrpl-44, mrpl-45, mrpl-47, mrpl-49, mrpl-53, mrpl-55, mrpl-58, mrpl-9, mrpr-1, mrps-10, mrps-12, mrps-15, mrps-16, mrps-17, mrps-18A, mrps-18B, mrps-18C, mrps-21, mrps-23, mrps-24, mrps-25, mrps-28, mrps-31,
mrps-34, mrps-35, mrps-6, mrps-7, mrps-9, mrrf-1, mrt-2, msh-2, msh-5, msi-1, msp-52, msra-1, mstr-1, mtch-1, mtcu-2, mter-4, mtg-1, mtm-10, mtm-3, mtm-5, mtm-9, mtr-4, mtrf-1L, mtss-1, mtx-1,
mus-101, mus-81, mut-15, mut-16, mut-7, mxl-2, myrf-1, myrf-2, mys-1, mys-4, mzt-1, nac-1, nac-3, nap-1, nape-1, nape-2, nars-1, nas-10, nas-29, nas-6, nasp-1, nasp-2, natb-1, natc-1, nath-10,
nbet-1, ncap-1, ncbp-1, ncbp-2, nceh-1, ncl-1, ncs-2, ND2, ndab-1, ndab-2, ndc-80, ndk-1, ndua-1, ndua-13, ndua-2, ndua-5, ndua-7, ndua-8, ndub-3, ndub-5, ndub-7, ndub-8, nduc-2, nduf-11, nduf-2.2,
nduf-6, nduf-7, nduf-9, ndus-8, nduv-2, nduv-3, ndx-6, ned-8, nefr-1, nemp-1, nep-22, nep-26, nfi-1, nfki-1, nfm-1, nfx-1, nfya-1, nfyc-1, ngat-1, nhl-2, nhl-3, nhr-101, nhr-104, nhr-105, nhr-117,
nhr-119, nhr-12, nhr-121, nhr-122, nhr-13, nhr-131, nhr-132, nhr-133, nhr-135, nhr-142, nhr-151, nhr-152, nhr-154, nhr-156, nhr-16, nhr-177, nhr-178, nhr-180, nhr-182, nhr-183, nhr-184, nhr-190, nhr-193, nhr-201, nhr-202,
nhr-203, nhr-206, nhr-212, nhr-226, nhr-228, nhr-232, nhr-237, nhr-238, nhr-255, nhr-256, nhr-287, nhr-291, nhr-3, nhr-31, nhr-32, nhr-34, nhr-35, nhr-40, nhr-47, nhr-48, nhr-49, nhr-50, nhr-56, nhr-57, nhr-58,
nhr-59, nhr-64, nhr-65, nhr-66, nhr-68, nhr-69, nhr-78, nhr-79, nhr-8, nhr-80, nhr-83, nhr-85, nhr-87, nhr-88, nhr-90, nhr-92, nhr-94, nhr-97, nhr-99, nhx-5, nhx-8, nifk-1, nipa-1, nipi-3, nit-1,
nkb-1, nkcc-1, nlp-24, nlp-29, nlp-31, nlp-34, nlp-4, nlt-1, nmad-1, nmat-2, nmgp-1, nmt-1, nobh-1, noca-1, noca-2, nog-1, nol-10, nol-14, nol-53, nol-56, nol-58, nol-6, nola-3, nono-1, nonu-1,
nop-1, nos-3, nosr-1, npp-1, npp-10, npp-11, npp-12, npp-13, npp-14, npp-15, npp-16, npp-18, npp-19, npp-2, npp-20, npp-21, npp-22, npp-23, npp-24, npp-25, npp-27, npp-3, npp-5, npp-6, npp-7,
npp-8, npp-9, npr-23, nprt-1, nra-2, nra-3, nra-4, nrd-1, nrde-2, nrde-3, nrde-4, nrsn-1, nse-1, nse-4, nsf-1, nspa-9, nspc-17, nspd-7, nspe-8, nspg-9, nsph-1.2, nssp-16, nssp-38, nssp-71, nst-1,
nstp-10, nstp-5, nstp-6, nstp-8, nsun-1, nsun-5, nta-1, nte-1, ntfc-1, ntl-11, ntl-2.1, ntl-2.2, ntl-4, nuaf-1, nuaf-7, nubp-1, nucb-1, nucl-1, nud-1, num-1, nuo-1, nuo-2, nuo-3, nuo-6, nurf-1,
nxf-1, nxt-1, nyn-2, oac-14, oac-33, obr-4, ocrl-1, odr-4, oga-1, ogt-1, old-1, oma-1, ooc-3, orc-1, orc-3, orc-4, orc-5, osgn-1, ostb-1, ostd-1, ostf-4, otub-1, otub-2, oxy-5, paa-1,
pab-1, pab-2, pabp-2, paf-2, pafo-1, pak-2, pals-2, pals-22, pals-24, pals-27, pals-31, pan-1, panl-2, panl-3, pap-1, paqr-1, paqr-2, par-1, par-2, par-3, par-5, parp-1, pars-2, pas-1, pas-2,
pas-3, pas-4, pas-5, pas-6, pas-7, pash-1, pat-4, pat-6, patr-1, pbrm-1, pbs-1, pbs-2, pbs-3, pbs-4, pbs-6, pbs-7, pcaf-1, pcca-1, pccb-1, pcf-11, pch-2, pck-1, pck-2, pcm-1, pcmd-1,
pcn-1, pcp-1, pcp-3, pcrg-1, pcs-1, pde-12, pde-2, pde-4, pde-6, pdhb-1, pdhk-2, pdi-1, pdi-2, pdi-3, pdi-6, pdl-1, pdp-1, pdr-1, pdtf-1, pdzd-8, peb-1, pei-2, pelo-1, pen-2, penr-1,
pept-1, perm-1, perm-3, pes-5, pes-9, pfd-1, pfd-3, pfd-4, pfd-5, pfd-6, pfkb-1.1, pfn-1, pfs-2, pgam-5, pges-2, pghm-1, pgk-1, pgm-1, pgm-3, pgph-3, pha-4, phaf-1, phb-1, phb-2, phf-10,
phf-14, phf-34, phip-1, phka-1, phm-2, pho-11, pho-9, picd-1, pid-3, pid-5, pie-1, pif-1, pifk-1A, pifk-1B, pig-1, piga-1, pigb-1, pigk-1, pigm-1, pign-1, pigx-1, piit-1, pik-1, piki-1, pinn-1,
pir-1, pir-2, pisy-1, pitp-1, pix-1, pkc-3, pkd-2, pkg-2, pkhm-2, plc-2, plc-4, pld-1, plin-1, plk-1, plp-1, plp-2, plpp-1.2, plpp-1.3, plrg-1, pmk-2, pmlr-1, pmp-1, pmp-3, pmpl-1, pms-2,
pmt-1, pmt-2, pnn-1, pnpt-1, pod-2, pola-1, pold-1, pold-2, pole-1, pole-4, polh-1, polk-1, polq-1, pop-1, popl-1, popl-7, pos-1, pot-1, ppcd-1, ppfr-1, ppfr-2, ppfr-4, ppgn-1, pph-4.1, pph-4.2,
pph-5, ppk-1, ppk-2, ppk-3, ppm-1.A, ppm-1.D, ppm-1.G, ppm-1.H, ppm-2, pptr-1, pptr-2, pqbp-1.1, pqbp-1.2, pqn-18, pqn-20, pqn-21, pqn-27, pqn-39, pqn-41, pqn-42, pqn-48, pqn-51, pqn-53, pqn-59, pqn-68,
pqn-70, pqn-71, pqn-80, pqn-87, praf-3, prcc-1, prel-1, prel-3, pri-1, pri-2, prk-2, prmt-1, prmt-9, pro-1, pro-3, prom-1, prp-17, prp-18, prp-19, prp-21, prp-31, prp-4, prp-40, prp-6, prp-8,
prp-9, prpf-4, prps-1, prx-11, prx-19, prx-6, pry-1, psf-1, psf-2, psf-3, psme-4, ptl-1, ptp-1, ptp-2, ptpn-22, ptr-13, ptr-6, ptrn-1, pud-3, puf-11, puf-12, puf-3, puf-5, puf-9, pus-1,
pvf-1, pycr-4, pygl-1, pyk-2, pyp-1, pyr-1, qars-1, R01B10.2, R01B10.7, R01E6.19, R01H2.8, R01H5.2, R01H5.t1, R02D3.8, R02D5.18, R02D5.3, R02F2.1, R02F2.4, R02F2.7, R03A10.13, R03E1.t1, R03E1.t2, R03E9.7, R03G5.6, R03G8.4,
R03H10.6, R04A9.3, R04A9.t1, R04B5.5, R04D3.13, R04D3.t2, R04D3.t3, R04D3.t5, R04E5.16, R04E5.17, R04E5.8, R04E5.9, R04E5.t3, R04E5.t5, R04E5.t6, R04F11.2, R04F11.5, R04F11.t1, R05D3.3, R05D7.2, R05D7.9, R05F9.14, R05F9.9, R05G6.18, R05G6.4,
R05G6.5, R05G9.1, R05H10.1, R05H5.3, R06C1.10, R06C1.4, R06C1.8, R06F6.12, R06F6.8, R07A4.5, R07B7.20, R07C12.2, R07E4.3, R07E4.5, R07E5.16, R07E5.17, R07E5.7, R07G3.14, R07H5.12, R07H5.13, R08B4.10, R08D7.4, R08D7.8, R08E3.3, R08E3.6,
R09A8.6, R09B3.6, R09E10.13, R09E12.9, R102.7, R106.8, R107.5, R10D12.13, R10E11.10, R10E11.5, R10E11.6, R10E11.9, R10E4.1, R10E8.3, R10E8.8, R10E9.3, R11.t1, R11.t2, R11.t3, R119.1, R11A5.6, R11A8.1, R11B5.11, R11B5.12, R11B5.3
